# sptlc3

Organism: Homo sapiens
Source: Harmonizome dataset GeneRIF Biological Term Annotations
Set type: biological term
Association: gene-biological term associations from literature-supported statements describing functions of genes
Measurement: association by literature curation

serine palmitoyltransferase, long chain base subunit 3. The SPTLC3 gene encodes an isoform of the third subunit of serine palmitoyltransferase (SPT; EC 2.3.1.50), which catalyzes the rate-limiting step of the de novo synthesis of sphingolipids (Hornemann et al., 2006 [PubMed 17023427]). SPT contains 2 main subunits: the common SPTLC1 subunit (MIM 605712) and either SPTLC2 (MIM 605713) or its isoform SPTLC2L (SPTLC3), depending on the tissue in which biosynthesis occurs (Hornemann et al., 2006 [PubMed 17023427]). There are also 2 highly related isoforms of a third subunit, SSSPTA (MIM 613540) and SSSPTB (MIM 610412), that confer acyl-CoA preference of the SPT enzyme and are essential for maximal enzyme activity (Han et al., 2009 [PubMed 19416851]).[supplied by OMIM, Nov 2010] (NCBI Entrez Gene Database, 55304)

Genes (3):
SPTLC1, SPTLC2, SPTLC3
